GLAND (part 4 of 4)
Homo sapiens, Enrichr library TISSUES Curated 2025

Set type: genes or proteins expressed in a tissue or cell type
Resource: https://tissues.jensenlab.org/Search

Genes, continued:
TNFRSF10D, TF, WIPF2, ETV1, AGBL5, CTSW, TSTD1, MYRIP, GDAP1, TFRC, ARRB1, CRB3, TNS2, TAOK1, ACE2, COPS3, MIER1, RSPH10B, PDK2, HENMT1, UHMK1, PSMB7, CCDC40, MBD1, PTGR3,
KMT2E, FAM89B, TDRD3, ERICH3, NASP, ENSA, CYSRT1, DTNBP1, RTN4, ZNF768, DECR2, PPP1R13B, ZNF19, ARHGAP42, ATP5PO, PXMP2, VIRMA, OTUD4, PPIP5K2, LZIC, PLSCR1, TMEM31, CMBL, CTPS2, ARHGDIA,
APOL4, KPNA6, CHD6, HKDC1, MTUS1, NRG1, SPATA33, IFNAR1, SLC8A2, NUCKS1, CLTB, UQCRH, COX5A, RB1CC1, ARHGAP10, XPNPEP2, HNF1B, INHBA, NADK, AFMID, ALS2, AMY2A, OR1J2, CAP1, PFKP,
SEMA4C, LYG1, SLC45A4, EDN2, PNPLA6, DERPC, DLAT, DGAT1, CREM, C1QTNF3, TPBG, BAG6, H1-4, POU1F1, KYAT1, IGDCC3, CYB5R2, GPRIN2, ENTPD8, PMM2, TREX1, AKR7A2, OR4K1, MRPS30, GRPR,
ZBTB7B, NKAP, DSN1, SFXN1, ARSF, NAA20, DAZL, S1PR4, HMGXB4, HIPK1, EIF4G1, DNAAF6, LPCAT2, TPD52, C1QBP, IMPDH2, UGT3A1, GPX2, XPO6, UBASH3B, ADCK5, MSH2, LOC102724428, SERINC1, APCDD1L,
SPRED3, ZNF106, CMC2, PFN1, TCF7, RANBP10, SPC24, PACRG, MAP7, ZNF586, RUVBL2, ASB2, HELZ, YIPF5, PPP1R15B, LRCH4, GCC2, ARHGEF5, SMARCE1, STIM2, RBMY1D, CD44, ZNF843, GJB5, EEF1G,
NRCAM, COMP, TRAFD1, MTMR12, RPS27, SNRNP27, PEX11G, CASZ1, BUD31, SPACA5, PHF19, PNLIP, CRBN, PTPRA, NUP35, EXD1, TCP11L2, CREB3L3, CLEC1B, HBZ, AP1M2, LY96, CD5, HMOX2, ERFE,
SPATA2L, ACOT12, ZNF704, ITIH3, EFTUD2, FABP3, TSSK1B, MCL1, ADAM29, LOXHD1, PIGY, DPY19L3, PUS7L, TUBGCP3, AVPR1B, MIOX, ELOB, XPNPEP1, RBM46, PI4KA, LY86, SLC12A6, DEFB1, PHF14, CHST7,
RBM3, PEBP1, AGTR2, ZNF627, PYCR3, PCP4, DENND4B, NAGPA, NOG, ZC2HC1C, ENPP7, TEX2, CENPU, RPS5, VAV2, RNF19B, OXGR1, CHD3, DDOST, HTATSF1, GTF2A1, FEZF1, SLC30A8, HLTF, CLASP2,
NOTUM, ITGB6, SNX24, PDE3A, HIPK2, SVOPL, TERF2IP, ASCC1, PTEN, ACO1, SMG8, SCRIB, SYTL1, HDAC5, CCNQ, ATXN1L, MBTPS1, ESAM, PABIR3, EOGT, VPS51, ILKAP, PLPP5, DDIAS, SSNA1,
PSMA4, GM2A, DHRS3, PNMA3, GOT1L1, MECOM, LYRM4, PNPLA8, CAB39, DRG2, BRD9, GJB1, SETD1A, GAREM1, ITIH4, MAN2A1, FTHL17, NUP155, KLHL22, CCR2, CDC42EP4, TNFRSF17, ZFP91, KDM2B, MT1G,
DNAAF19, ATP2A1, CCDC82, PDXDC1, NARS2, UPK1B, HIPK4, ZNF184, RSPH10B2, LIME1, TIRAP, FANK1, MAPT, HTRA2, GFRA2, ZC3H4, SMIM20, HINT2, MTMR1, EPHX1, SLC1A5, DISP1, CAMSAP3, MYO9A, TEKT1,
CMTM5, IDH3G, HIP1R, VMP1, NECTIN2, RND3, TAF8, TCEA3, ETV6, POLE4, CHIC1, S100A4, CCNG1, WNT5A, NAP1L1, KLHL28, CLIC4, SERPINF1, SEC24B, TERB1, ASZ1, SLC2A8, METTL15, CPSF2, SLC12A8,
GNA15, POU4F2, SYNJ2, ZNF598, GPATCH11, WDR75, RAB34, AFF3, SOX18, PPIF, ADIRF, VRK1, TBC1D7, PLPBP, LBX1, OOSP2, ZBTB6, PHF10, TMEM115, DENND1B, BOLL, UBE2E3, PEG3, EDEM3, BMX,
SPATA46, CDNF, SGCB, GCLC, OR10J1, TMEM87A, SUN3, PRKAG1, WNT1, TMED9, TBC1D10B, TRAPPC3, ZNF746, CXCL8, KCTD11, TARM1, TPSAB1, TCTN1, LNPEP, ZNF335, LMAN2, MICOS13, ROCK1, ESYT1, BGN,
OSBPL7, NPEPL1, PCIF1, ABLIM3, ARHGEF1, CDK5, RAB13, PLEKHM3, APPBP2, FHL5, GORASP1, PDLIM3, DCP1A, ARL5A, RMDN2, AASDH, PSME3IP1, SLAMF1, LEFTY2, TIMMDC1, PNKD, ATP5ME, CBFA2T2, SACK1G, UBE2E2,
INVS, SLC35B2, RBP5, RBM26, BRD2, ECE1, FA2H, JHY, LRRC27, RPAP1, APOA1, POLR2B, FITM1, SCGB2A1, MGARP, FOXD4L1, SLC39A1, CEACAM21, PCBP2, ACOT11, ICE2, PPP2R1A, NTF4, AVEN, ART3,
ERLEC1, AKAP1, CXADR, TIMP3, MBNL1, SPINT2, RPL12, ETV7, ZSCAN32, LAS1L, H2BC12, QPRT, NUP58, RBM10, PHYHD1, UGT1A4, ISYNA1, KCNE4, NQO1, RBBP4, NHS, ZYX, AKR1C4, PLAC9, ECT2,
SENP5, SIRT1, DBF4, SUPT16H, CHKA, RNF182, TSPAN8, TSPAN6, FCRLB, ZNF487, XRRA1, ZNF610, ASB11, SRCAP, ABCC2, PRKDC, ZNF107, ATP6V1C1, FGA, RC3H1, ASNS, CMPK2, WNT7B, CATSPERT, ERI2,
GRPEL2, WWC1, IFT54, PSIP1, DCST2, ASB9, BCL2L10, PLAGL1, KCNH6, ZNF507, NPDC1, TMEM184B, NOMO2, FAXC, DPP7, ANXA7, RPL35A, MTMR2, ULBP3, ERG, ACSM6, GNPNAT1, CARMIL1, TBC1D2B, ZNF473,
TPD52L2, ZNF599, MCM4, PMPCA, SURF1, CHMP4B, ITGA1, RPL5, SNX20, UBR2, ADH5, MIPEP, RSL1D1, LMBR1L, TBC1D23, PYM1, TUBA3D, ARHGEF6, AKT1S1, SLC4A1AP, RGS18, CCDC86, AKAP11, MRTFB, TAF15,
OR10A3, SETD9, MYL6B, CDH6, NDUFA1, RAB11FIP4, ZNF133, SULT1A1, DYNLL2, PRKCSH, SPI1, GMPPA, FBXO38, RHNO1, TMPRSS12, PRSS36, AOAH, ALCAM, NCOR1, PAPOLB, NUCB2, VILL, PTP4A1, TTBK2, CXCL16,
IL25, EPPIN, PARG, CRYZ, PGA5, ZNF655, ANAPC13, JRKL, LRRIQ1, MORC2, MORF4L2, HDAC11, TDRD7, GYPE, DKKL1, FSCB, IRF5, TNFRSF9, YWHAE, SMC5, ALDH1L1, SPAG17, VPS37A, ATP23, GCDH,
HTR2A, SLCO6A1, DBNDD2, URI1, ATF7, TXNL4A, CD46, HGFAC, ZNF592, VIM, MRGPRX3, BTN1A1, RHBG, RCC1, DIABLO, ANGPTL3, CLDN7, AGBL2, HOXA1, OR6B1, TSPAN12, BAIAP2, PDE8A, TM4SF19, SLC39A2,
ARL4D, CPA4, AGTRAP, ABCB6, CHD1L, NUDT6, ADO, LDAH, KCTD20, MTMR14, SNAP47, CD2AP, ADAMTSL5, SEC24A, RTRAF, MPHOSPH6, FBXO7, YAP1, WNT4, GLIPR1, GAL3ST4, ALDH18A1, NRDC, POMZP3, PVR,
GMIP, MXD3, GYG2, SLC50A1, FAHD1, ZNF93, GKN1, SYNJ1, HHLA2, SNX30, NPR1, MFSD6L, TMEM51, ANKRD20A1, HAL, HEXIM2, SLC19A2, PABPC4, ADH7, MAGEA3, XIRP2, POLRMT, CETN3, MAT1A, PTPN23,
NTN1, UBR1, ABHD11, BLTP3A, ANKEF1, LIPE, COMMD1, ATP6V1E2, ANKAR, PSD4, CPSF6, VPS13C, SGSH, DENND5B, KYNU, DDX51, EHBP1L1, FAM20A, TMEM63A, GLT8D1, ZNF419, TRAPPC6B, NUP85, ADAM21, H2AC25,
OSBPL6, SIGLEC7, LAMP3, MSANTD1, COASY, PNPLA7, SMPD1, RAP1GAP, SEC24C, GNA12, SLC19A1, RTCB, MSTO1, APEX1, TMUB1, ABCC8, EXPH5, AIG1, ZFHX4, TRIM46, ALG14, YWHAG, MRPL41, SQOR, SDF4,
TTC4, NDRG1, FMO5, WDR72, MNS1, LIN7B, EIF2AK1, LGI4, ABI3BP, TARDBP, ITPRIPL1, VPS4B, ADPRHL1, IQGAP1, ORAI1, MTA2, DCAF4L2, RBM19, PDGFB, CD302, MYCBP2, PSMA6, PRKACG, JAKMIP1, WDR59,
H1-10, EIF4A1, GPRC5B, TLL1, RNF139, CCM2, SYNE3, CFAP206, AIRE, HSPH1, MGMT, MSRA, TG, IRF2BP2, GNAS, ATP6V1H, EPB41L3, EMC1, CYP4F11, MDM4, METTL23, PI4KB, CHST3, SUPT5H, ATP2C1,
RNF207, PLP2, UBE2I, CPAMD8, ATP5PD, WDHD1, TMC8, GLO1, RSPRY1, MTDH, PPM1B, ZNF692, USP11, TMEM132B, B3GALNT2, NUP188, GPRC5D, PCGF6, GSTM4, MCF2, ADAR, MARVELD1, ELAC2, FLVCR2, RNF7,
HSD17B12, HLA-DRB5, PTPDC1, ATP8B2, ANXA6, SEC14L1, EPB41L2, GSDMD, DSPP, WHAMM, CDC20, ACY1, NEMP1, N4BP3, RNASE3, TAF10, GIN1, MSL1, ATP5F1C, TSACC, COQ7, CYP27A1, PNRC2, SLC22A16, RAB11FIP5,
PPP2R5E, FAM3C, RLN1, ZMAT4, IFI30, FABP4, TRAF3, PRKG1, PRSS12, NFXL1, CHRNA3, RHOXF2, EXOC7, DHRS7, HDAC7, CXCL10, SULF1, QSER1, TMEM39A, TRPV6, SACK1D, CWC25, DHX16, SGK3, GINM1,
MRPL44, NOLC1, ZNF565, CCNK, PSMD8, RAP2C, ZDHHC12, SHKBP1, MAD1L1, RFX5, CYLD, SCLY, TNFRSF8, SEPTIN14, REEP1, DEPDC1B, CRIPTO, CYP3A4, MTIF2, SLC51A, CLDN14, HADHA, FPGT, PPP6R1, CELF1,
KCTD17, DGKH, FAR1, IRAK2, LRBA, FAM170B, DCTD, HNRNPD, LTA4H, SUCLA2, DCUN1D3, IQCF3, TMC5, SLC28A2, PPP1R18, CHST13, ACBD3, RCC1L, DNAJB4, GTPBP1, CAPN1, SMARCA2, OBI1, ERRFI1, CNOT10,
TAOK3, GLRX3, DYM, TIPARP, THAP7, NSF, DIS3L, GPC5, CDK8, LAMTOR2, OSBP2, KRT33B, LRRC58, ANKRD54, NBAS, THOC5, PIK3C3, POLR2C, TBCA, CSNK1G2, F8A3, CELA3A, HSPA1B, SDHAF3, STMN1,
GCLM, TMEM138, SEC24D, PRH1, MRC1, PDCL3, FKBP9, TADA2B, PLSCR4, NCLN, DIRAS2, RNF8, ULK2, KCNF1, TOM1, DENND6B, TRIM60, PTS, TSC2, CHCHD6, FBXO3, ZC3H11A, ESRP2, ATP5F1A, PCYT2,
NLGN4Y, KASH5, MGST2, RPL4, HORMAD2, CYP4A22, NT5DC1, ASAP3, TRA2A, FERMT2, PRL, UGT2B15, RAB6A, CFAP43, SLC48A1, PTPN12, CYBB, PSG11, OPLAH, RUNDC1, MAGEB6, SV2A, ZBTB26, SDCCAG8, PCNP,
PRMT6, STPG4, CEP170B, UBR7, ARHGAP36, APPL1, PON1, PRRT2, SNRPN, METRNL, PLAGL2, NAT10, SMYD3, BBX, AMBP, RPS18, NMUR1, TLK1, SEPTIN2, TBPL1, SPIRE1, AAK1, TRMT1L, ATG9A, KLHL27,
ASF1A, SNRPC, HOMER1, TMEM67, GNRHR, STK17B, CDK15, ELF5, PDZRN4, PAAF1, IL18R1, U2AF2, MPRIP, DST, PFKFB4, PRMT9, CPPED1, ARHGAP31, BET1, FREM1, SYNGAP1, ZNF235, SMPD3, GJA9, TSEN34,
CELA2A, RNF115, IGSF1, ABCA10, ABCA12, BAHCC1, RFX1, RSPH9, DES, KIRREL1, MTPAP, SUV39H2, GHSR, SYAP1, CCDC47, MOB3B, PPY, DNAJA1, P2RX5, KIF2C, WWP2, LRRC43, KAT5, FXYD4, SLAMF6,
PTCD1, TFPI, FAR2, TMEM270, NCF1, HMGA1, FKBP14, SNAP91, HEPACAM2, FGF13, SLC25A6, HAVCR2, ARHGAP17, CSTF1, MAP4K5, NRBP2, RFX2, MAGEC3, ARFGEF2, TSPYL6, CLCNKA, SMAD3, IRF2BPL, SLC35G3, TRIM47,
SH3BGRL3, MUTYH, SLC12A3, KLRC1, MTMR11, EDNRB, NQO2, DENND6A, FLRT2, VPS50, BAD, TRPM6, ADHFE1, ZNF77, SLC22A6, NOSTRIN, DENND4A, CTNND1, COMMD2, ZKSCAN3, GLTPD2, KIN, STAT4, FBL, ZNF284,
EGFR, OPRPN, CWC22, UQCRC2, OSCP1, OR4M1, MRAP2, KIAA1549, SYVN1, CD27, HLA-DPA1, CCDC117, CCND1, ARHGAP33, LAMA4, FBXW4, LONRF1, SH3D19, PLPP6, CCDC57, DPY19L1, MRFAP1L1, CPNE4, PRR7, FRY,
SYCP2, TMEM200B, LIMA1, P4HA1, EIF3J, BCKDHB, TVP23C-CDRT4, FAM156A, HCFC1, BRWD1, ELL2, GEMIN6, PUDP, HSFY1, OTC, RNF11, ARHGEF10, MARK3, ATL2, ADNP, NXT2, SHC1, SSX2, APLF, GDPD5,
ASB4, ECI2, CYP20A1, NMRAL1, MPZL1, EGR3, NDUFAF1, DGLUCY, DPP8, VNN2, RND2, PADI2, MS4A4A, RGS5, LYPLA2, GET3, EFCAB7, STARD4, NELFE, USP5, PLEKHM2, GRAMD1C, NEK5, TRIM49, CDKN2AIP,
HTRA3, METTL21A, GJB6, CACTIN, ZNRF4, RAB40C, AFG3L2, WNK1, MRGPRD, AGR2, EIF4ENIF1, F2RL1, ATPAF2, RGS22, ACTR10, BIRC3, CPTP, TIPE2, SLC27A6, RPS3A, ARMC12, SNX29, MAP2K7, RPL26, PROS1,
CSTB, SLX4, FBXO8, OR4D1, DR1, UBE3D, ERCC6L, NUMB, DHRSX, INTS14, RESP18, PSME1, CTAGE6, SLC7A6, CD47, CCDC187, TM4SF5, UBE2D4, MRPL4, BORCS7, ZNF18, TBC1D15, COPB2, PXMP4, MUC19,
ZNF165, APBA1, DYNC2LI1, CCDC9B, UGCG, AKIRIN1, RMDN1, VPS41, CACFD1, HSPG2, ALMS1, CATSPER1, WDR48, MBD6, CAND2, PCM1, INTS3, COIL, CUTA, STMN2, ACAD11, WDR45, PAOX, TMEM54, HOOK3,
CCDC63, DYSF, SYNCRIP, PLEKHG4, SDC4, RPRD1A, SNX21, FAM169A, OAS2, CEP76, TRAF6, NAA80, RPS6KA1, AOX1, TMEM14B, FLNC, POC1A, WWC3, COPS9, DUSP10, RIC8A, CCL21, MAP7D3, FRMD4A, F7,
CPA1, PP2D1, RNF167, SH3YL1, ENTPD5, DCAF16, ZNF564, CTSV, TEKT3, AOC3, FUNDC2, ZNF525, ADPRH, EIF3L, NIT2, FOXJ1, GLP1R, ZNF221, DYRK3, RNASE11, CST8, ANGPTL4, PSMA1, DMRTA2, ZNF479,
NEMP2, RBM22, SERPINC1, MAF1, INCENP, PREB, DYNLRB2, DIP2B, TPD52L1, TDRD10, PEX13, SLCO1A2, AGMAT, RNASE12, AK9, TMPRSS4, PRICKLE3, SNAPC1, IPO13, AGAP3, CLIP2, PKN1, NKTR, TMEM41A, ZNF407,
ST3GAL2, SUPT6H, HACD3, RAN, ZNF488, FANCM, PRKAB2, CEP295NL, PPP1R9B, TEX19, ACACA, OR13A1, PANK4, NFIB, TRPC4, CCDC88A, AUTS2, HGS, RPAP3, LFNG, TJAP1, TXNDC9, INSIG2, NOP16, MIOS,
H2BC18, PADI6, AADAC, TMED5, BSG, PRSS16, KLF13, ZNF318, ECSIT, CERS4, ATG2B, CCL2, CPSF3, DPYSL2, KIF18A, UHRF2, LRRC52, ZNF395, CCDC69, CEP350, ADD2, DNAI3, SNRPA, REEP5, C1QA,
OR52N5, MAGI1, KCNU1, FAM53C, CRISPLD1, CSGALNACT2, BSCL2, B2M, CSRP3, RETSAT, SP8, BEND4, SAAL1, ZFYVE16, ZNF678, NONO, LCMT1, ACKR3, RHAG, AKAP12, PUM1, SH3RF2, SLC60A1, CCT4, ITGA3,
HECTD4, SNX14, ITFG1, CARNS1, CMTM2, CP, IL1RAPL2, SEC23A, LSM2, ATP1A4, LRG1, NUTF2, TMEM25, LRTM1, SYCP1, CRYGD, STAB2, RWDD3, NR2C2, PLEKHH3, SLC35B4, ABCA9, FCHSD2, MIB2, ZBTB5,
CWC15, ACSBG1, ARHGAP5, DKK2, RASL12, PON3, PHYH, ZNF571, NPRL2, AURKA, HSPA6, COX7A2L, PPFIA1, PIGP, ZNF275, TAMALIN, NCOA3, CRLF2, PDZRN3, UROS, SH2D3C, KCNE1, SLC22A5, FGD5, NUP54,
CYP2C18, UGT1A9, TERF1, PKM, PRPF31, MDH1B, SLC67A2, BBS5, SULF2, FST, KANK2, CPO, TTC8, ERMP1, ATP4B, LAP3, THRAP3, OXSR1, DNAAF1, REM1, LYPD6B, ERCC2, SSUH2, MIGA1, FBP1,
ELAVL4, ITSN1, GRIK4, USF3, TMEM255B, ADGRE1, MNT, OS9, TUBD1, TOP1MT, IFIT3, SLC9C1, RAD9B, CDH2, EIF2AK4, SLC10A6, SCRN3, NEK4, RNF123, NEXN, TMEM63B, CGGBP1, UROC1, ANKRD27, CENPI,
TMEM256, KLHDC2, DOCK2, MVP, PPP2CA, PHF23, TECPR1, CALCOCO2, TPRN, RFFL, RBX1, ERP27, MAP4K4, DMRT1, RPL28, TMTC1, TCOF1, TFR2, UPP2, RCE1, ZNF619, GGN, OGT, SERPINB6, SELENOP,
PTPN6, APRT, CTIF, ZBED2, GAPVD1, SLC39A5, MPP7, GNAI3, FSCN1, ANKRD49, PIPOX, CLEC4E, FZD2, ZNF181, DAAM1, DUSP22, PPFIA4, SIL1, ZNF518B, ITGA2, ARMCX1, PRKD3, B4GALT3, GPR107, PPP1R35,
CACNA1D, HGSNAT, SLCO4A1, ABCA8, ADRM1, ZDHHC9, CD59, SELENOH, FAM209A, NPM1, KDM4D, CUX1, TTC28, SAR1B, SLC6A16, CFH, GALNT15, KHDC3L, CD4, ARF1, ANKS1A, HCCS, BTBD9, ZMYM3, NUP107,
STRIP1, FIGNL1, ZNF431, ANXA8L1, GPR146, MYH14, PRDM14, CCR8, ZACN, SPATA17, ARID4B, EHBP1, TMEM179B, NUP62, TMEM117, EBAG9, MLST8, FCER1G, TARBP2, CTAGE8, TKTL2, PPP2R5A, ARMC1, MPC1, CFAP300,
SLC13A2, CERS1, GPAA1, YJU2, COXFA4, NUP42, TMEM156, ATL1, MON2, UFL1, FMR1NB, ATP5PF, AKTIP, PAFAH1B1, SLC4A2, B3GLCT, ART5, KLHDC3, CAPN11, HEXB, AMHR2, SMARCAL1, LAMTOR5, MS4A12, TNS1,
COCH, ZFP36, MYCBPAP, NMU, ARG2, GASK1A, KCNK1, SNAI1, KANK1, ATAD3C, ACAD10, LBP, ZNF227, MGAT5, CYP11B2, NR2F6, VPS13A, TMEM119, SERPINH1, CALU, GPS2, PRNP, ZNF383, HARBI1, UGT2B4,
SLC17A9, PPIL6, PLBD1, ATP6V0A1, NARS1, HSPA8, MAP4K3, CHD8, UBA6, STKLD1, KLHL12, LMCD1, FNDC1, KLHL35, CABYR, CPEB1, SDAD1, HLA-C, FBXL13, RNASEH2A, H2BC21, TOMM6, AQP9, ACVR2A, CLYBL,
MRPL30, DCTN2, PBRM1, DGKD, PRKD1, NUDT1, NKX6-1, ABCD1, NR3C1, WASHC4, ASPH, DAGLB, SLC66A3, SGCE, NUP153, MRPL49, SUGP2, MSL3, BCAS4, U2SURP, CA1, GPER1, PRSS3, RRP15, MRAP,
KMT2B, CACUL1, EYA4, TMEM192, ZNF680, ADCYAP1R1, AGPS, GGA2, CEP19, SH3BP2, IPO7, EPHB4, AHCTF1, KIF5B, EIF3E, SEMA3C, LIX1L, TMEM106A, TPPP3, FARSB, CA5B, TDO2, RNF121, SERPINA6, EP400,
ASGR2, B4GALNT3, TMED6, HYAL2, NR1D1, FNDC7, MAD2L1, CHMP1A, STK40, NELFCD, ZRANB2, EPB41L5, GNGT2, DAG1, CGNL1, UBL3, CD274, HBA2, COA5, SLC41A3, C1D, TRPC4AP, ADCY6, CDY2A, CASP4,
TNFRSF10A, NIPBL, PAXIP1, SPATA9, COPS5, RCSD1, ESRRB, TBC1D22A, NFE2L3, TDRD9, TMEM220, KNL1, CERT1, APOL3, KCNMA1, SKAP1, DNPEP, FAXDC2, HLA-DRA, SZT2, ZNF233, PLEKHA1, HIF3A, S100A6, ZFYVE28,
SLC23A3, PLCH1, CYB561D1, FNBP4, RNF31, NFKB2, CDH13, TOR1AIP1, LRRC37A3, KLRK1, CNOT6L, CFAP45, ARHGAP18, CUL4B, RBAK-RBAKDN, FCSK, ARMC6, CCDC127, BPIFA2, ATPSCKMT, PTGIR, CLTC, OSR2, TIMM10, IWS1,
FOXRED2, TLL2, LVRN, KRTAP6-2, OR9K2, TALDO1, WNT10A, LSM1, NAA16, DDX43, RICTOR, HACD2, SPATA32, OR5H14, CCAR2, DDX54, SORBS2, LARP1B, MRPL14, HMGB2, FAM13B, CHFR, ADAMTS7, ADH1B, RNF141,
ITIH1, PRRC2C, SLC25A19, CDK13, COA4, TTC23L, SPAG16, NPY, ACTN4, PRDX2, SSBP2, L1TD1, ATP8A2, DCAF8L1, TEX264, EP300, PON2, PGGT1B, PRICKLE1, ENTPD1, TUT7, CEP192, B3GNT6, AMY2B, ETFB,
NMNAT3, TRIOBP, TTBK1, PRAC1, NEURL3, MMP16, TRMT10A, IRX4, NDST2, MECR, ASAH1, CHTOP, PLN, PCSK5, TMEM94, REXO4, EPS15L1, NELFA, ELAVL2, ZFP69, ESF1, SLC38A1, COX6B2, TCF7L2, EML6,
CCSER2, MRGBP, TPD52L3, HDAC6, TMLHE, FUCA1, THSD4, SNIP1, PDGFD, PRDM15, ACR, SLC6A20, IPO8, ACTL8, GTF2F2, MS4A7, HASPIN, FBXW2, CD3E, ATXN7L3, SUGT1, UBR3, SHFL, DAXX, SEC16B,
DPM1, LGALS9, DFFA, PCSK6, FAM91A1, SNRPG, MFN2, SEPTIN4, SAA2, RITA1, HPS3, SENP1, FRMPD1, CD276, COQ5, CIBAR1, UGT8, FBXO31, ZNF324B, DUSP21, PGRMC2, IGF2BP2, LMBR1, DTX3L, AP3S1,
S100A8, EMC4, MTSS1, UBN1, HOXB4, NFKBID, NAA15, BACE1, ARHGAP21, S100A14, ERMARD, GPAM, PEX14, CCDC182, TNRC6C, SLC13A1, LMO2, STING1, PRDX1, TPI1, KCTD3, PLPPR5, CSRNP1, RPSA, BPIFA3,
HSP90B1, PLIN3, PRSS57, RHOT1, PITPNC1, BEX2, CIZ1, DTYMK, CDK16, AMPH, VPS4A, KMT2C, TRIB1, ARHGAP12, PITPNM2, ANKRD45, SOD1, EHD2, ADAM11, TDP1, SLC2A4RG, DNAJC16, PSMA7, DSE, PPM1J,
SH3BP5, HPSE2, ZNF611, AFF4, KCMF1, IRS2, COPZ1, SCAF11, SCFD1, KRT16, NDUFS1, OSR1, SHISA2, SPTSSA, ERN1, LRTM3, TMPPE, TMC2, ZNF251, MARCO, GTPBP8, TTC39A, ZNF653, TPGS1, SPDEF,
EPHA2, MEMO1, FHOD1, ABL1, DHRS7B, ABHD12, ZNF750, RAPGEF1, DEFB126, GK5, CCNA1, KIF24, STAG3, CEP152, DERA, GLB1, RPL27, PHACTR4, CDK12, TRIM2, KRT80, BLTP1, RNF186, SLC25A15, MAIP1,
NDUFA12, NUP133, C1QTNF7, HSPB7, CDCA8, IAPP, EPS15, XPNPEP3, MPP2, ATOSA, MUC20, ENO2, LYZL4, GALE, CMPK1, DHX15, LMBRD2, NXN, NR5A1, CLCC1, USP9Y, MRPL57, CA3, GEMIN2, PPP1CA,
RGS19, CLBA1, EEFSEC, SLC29A2, LRIT1, PRPSAP1, TMEM163, CHAC2, HAS3, HRH2, PIM3, ACTG2, RARS1, DNAJC10, OAZ3, GJA4, RCBTB2, NAGS, TSPAN3, IMMT, REV3L, CDCA5, CMTR1, RGPD6, SMURF1,
LANCL2, DEFB132, SRCIN1, BABAM1, ZMYND15, HMGCS1, CD163, DCTN5, OR2Z1, TRIM6-TRIM34, CHEK2, TRAF5, ROBO2, NCAM2, SLC37A4, PACSIN3, PDLIM5, PEX11A, FASTKD1, ATP5PB, EFCAB5, PFKM, CHST9, CNEP1R1, SIRT3,
IL1RAP, FBLIM1, GNAQ, HNRNPU, NRG4, PYGO2, FITM2, MYH11, INO80D, SNX8, DLST, IQCF1, SEC23B, BAHD1, TMT1B, CCDC34, TAF12, TNIP1, BCR, OCIAD1, CACHD1, TESPA1, SLC39A11, FGL1, MYBL2,
MS4A14, ILF3, TOLLIP, PRND, SCARB2, CNBD2, GOLGA6A, IHO1, WWTR1, NNT, LOC102724560, SRD5A1, EIF4EBP1, TSLIG3A, CCDC39, SYS1, CCDC191, SLAMF7, FIGN, LRRC8A, SEC22B, CCDC146, SNX27, MARCHF8, MAPKBP1,
F3, SLC35A1, FBXO27, MIB1, HYI, ANKRD13B, ALDH3A2, AXDND1, ARPP21, CPB1, SLC25A37, ARV1, ZBTB2, GSAP, MAPRE1, AQR, CAPRIN1, ENPEP, SLC25A39, STIP1, EFNA1, RASSF8, PRELID3A, NLRP6, MAZ,
HCST, NLRP4, LYPD6, PDCD5, CCDC126, PSMD13, ALKBH1, ZSCAN5A, PLA2G2D, SLC6A18, IL2RG, LRRFIP2, SARNP, TACSTD2, ELMO1, EIF2S3B, CAMKK2, KHSRP, OLIG3, RAB8A, RPS28, EXOSC2, STK11, GTF2B, TMEM35B,
FERMT3, OVOL1, DDR2, MROH2B, PPARGC1A, DMRTC2, LRRC8E, KCNAB1, ADGRG1, ATAD3B, CDC14C, TNRC6B, PDE11A, HYCC1, HECTD1, CA13, CCDC8, CYP27B1, CARHSP1, IRF2BP1, DNAJB14, PEG10, ATG4A, DCTN1, NFIA,
PAQR5, KLF11, MAGEB10, FAM120A, SLC40A1, DYRK1A, SYPL2, ASPA, ANKRD46, EFCAB3, LGALS1, ZNF658, GDA, YIF1B, ANKRD31, LDLRAD4, OR1K1, TEX38, ALAS2, GAPDH, UAP1, BLOC1S2, NFKBIA, ADPGK, ZCWPW1,
ARMCX4, DDX25, CC2D1A, SEC31B, TMEM204, XRCC6, KCNMB1, RNLS, GZMM, CAPSL, TAF3, JPT1, BYSL, SPSB3, NFX1, TASOR, PCNA, PPP3CA, PTPRK, SIRPG, PPIL4, LEPROT, GMFB, NAP1L2, PPM1K,
ARHGAP30, GSTA1, MRPS31, RIPPLY3, CHCHD10, ERCC6, SUPT3H, TPTE2, NUP205, AKAP4, TMEM120A, CSNK1A1L, VPS26C, CBLL1, OTOA, SERHL2, APBA3, TARS1, UNC93A, CTLA4, NFS1, OR56A4, SOX5, MOGS, SLC3A1,
EDC3, ELOA2, CTNNA3, DPYS, NOAZFP, OPN3, ADGRF4, DDX55, FOSB, PHF6, FOXL2, H3-3B, RAB5IF, UBE2F, MREG, BBS4, SERPINB7, NXF2, OR8K1, KLHL14, RUNX1, ABCG5, FKBP11, DLGAP2, PALS2,
RAB7A, MAP4K2, CSDE1, SEC61A2, WDR62, NCBP3, KLHDC10, OPA3, DPCD, GMPR2, RDH16, CREG1, TCEAL9, TNK1, SIPA1L3, MVD, CILP, NEDD4L, STAB1, TDRD1, BCAM, PJA2, SYNM, LPAR6, RIPK1,
CALCR, KIAA0586, NEDD4, P3H1, TNIK, USP42, GBP2, ITGB2, CNKSR3, DPEP2, BTRC, ASTE1, RTF2, KIF1B, SAYSD1, SNAP29, GPR158, IQCB1, NOX5, OR9A4, VPS16, LAMP5, ZNG1A, TYRO3, ATM,
OR12D3, ACTR6, ZC3H7A, TMEM234, POU2F3, PALMD, LRRC9, RBMY1J, CRY1, SUOX, SP100, NSG2, ILF2, PPP1R2B, DEPTOR, ASF1B, SMG1, PLEKHA7, EXOSC10, SOS1, WAPL, MVB12A, AKAP5, ESYT3, CNIH1,
DRD5, C8A, TPTE, LRRC3B, NOTO, PRR27, ROBO4, TENT5D, HRNR, CD70, APOBEC3F, ZNF524, S1PR5, XKR3, CADPS2, ARHGAP11A, GATD3, TXNDC2, BRD7, EHD3, EXTL3, FKBP4, FTL, KDM1B, TMEM237,
CD38, RPS9, LYZL6, PLAA, SPCS3, AP2A2, ANTXR1, ADAM33, MSMO1, EPHA10, UBE2J1, MEST, KIAA0319L, SURF2, OR5T2, NDUFA10, ATAD1, POU3F2, TAFA1, EVC2, SELENOS, PIWIL1, SPDYE1, DLGAP4, SIGLEC15,
GPBP1, SYNPO, HSPD1, NSMCE1, CMTM8, HINT1, DAPK1, HMBS, MOB4, CTSC, LOC107987479, SLC2A10, TKFC, CLUH, RHBDD1, PITPNB, GLYATL1, PNMA2, PRKCD, C4BPB, RXRB, SLC31A1, GLRX5, YTHDC1, GNA11,
APCS, ARID3B, NOXO1, DEFB128, NMT2, MAP1B, DEFB106A
